Organism: Homo sapiens
Source: Harmonizome dataset CTD Gene-Chemical Interactions
Set type: chemical
Association: gene-chemical associations by manual literature curation
Measurement: association by literature curation

Genes (10):
- ADRA1A (adrenoceptor alpha 1A)
- CYP2D6 (cytochrome P450 family 2 subfamily D member 6 (gene/pseudogene))
- DRD2 (dopamine receptor D2)
- DRD3 (dopamine receptor D3)
- HTR2A (5-hydroxytryptamine receptor 2A)
- OPRD1 (opioid receptor delta 1)
- OPRK1 (opioid receptor kappa 1)
- OPRM1 (opioid receptor mu 1)
- SLC2A4 (solute carrier family 2 member 4)
- TNF (tumor necrosis factor)

Gene set: Tramadol
Link: http://ctdbase.org/detail.go?type=chem&acc=D014147
